# bone osteosarcoma

Organism: Mus musculus
Source: Alliance of Genome Resources disease annotations
Evidence codes: IEA electronic annotation

An osteosarcoma that is an usually aggressive malignant bone-forming mesenchymal neoplasm arising from the bone. It may arise de novo or from a pre-existing lesion of the bone. Pain and a palpable mass are the most frequent clinical sign and symptom. It may spread to other anatomic sites, particularly the lungs.

Associated genes (1):
- Efemp2 (epidermal growth factor-containing fibulin-like extracellular matrix protein 2): marker via orthology, IEA based on EFEMP2 (Hsa)

Identifier: DOID:3376
Synonyms: osteosarcoma of bone; primary osteosarcoma of bone
Parent terms: is a osteosarcoma
